Organism: Homo sapiens
Source: Enrichr library Jensen DISEASES
Set type: genes associated with a disease
Resource: http://diseases.jensenlab.org/

Genes (434):
PIK3C2G, FBXW7, ABCB1, ARAP3, APOB, HECW1, HCN1, PKD1L1, STAB2, FOXQ1, CTNNB1, AFF2, XIRP2, FLG2, ADGRG4, POU5F1B, NRAS, NHS, DNAH11, TET2, AKAP6, AKT1, TAF1, FAT4, COL6A3,
TRRAP, PLXNA2, FGA, UBR5, ERBB4, ITPR1, PLEKHA8, TCL1A, PIK3CA, ZNF462, DNAH3, CCND1, SVEP1, ANKLE1, RB1, EPHA5, MYH1, NLRP12, DCLRE1B, SCN3A, TRPM2, GLG1, SPAG17, DST, PREX2,
BRCA2, MRPS30, PCDH11X, AREG, NEB, LAMA5, CLCN1, TNXB, CRYBG1, RALY, CCDC170, TENT5A, C9J1J8, TBX5, ACACA, CFAP47, LSP1, TASOR2, BCORL1, ADAMTS12, DOCK4, HIVEP3, UBR4, PTPN11, BRCA1,
ATM, F5, PCDH15, TENM1, CHGB, FAT3, STAG2, SNED1, MYH4, FILIP1, CHST9, DYNC1H1, GRM7, NEK10, CADPS, CHD5, PCDH11Y, ZNF577, TUBA3C, TTN, SPTAN1, OBSCN, PTPRD, CNTN6, CSMD3,
MLLT10, TRPV6, ABCA4, TGFBR2, ANK3, NF1, EPHA3, COL14A1, SF3B1, MROH2B, ITGAX, USH2A, NBAS, TNNT3, MSH6, MAST4, MXRA5, HERC1, SPEN, DCLK1, PELI1, ROS1, PAPPA2, DNAH9, RBMS3,
ZFHX3, GARIN3, ATE1, DOCK8, NLRP5, LRRC7, FLNA, COL1A2, CTTNBP2, KEL, PIK3CG, MAP3K1, TP53, GABRA6, CD163L1, MRTFA, LGR6, CDH10, SLC45A1, FHIT, USP34, ZDBF2, AQP4, LAMA2, SIAH2,
ABCB5, MLL4, STXBP5L, STXBP4, DGKH, TCF7L2, CDH1, DMD, EGFR, SDK1, SHBG, MTUS2, PALM2AKAP2, EP400, BCOR, DNAH2, CPAMD8, LRMDA, PCSK1, SYNE2, COL3A1, CUBN, ADAM29, TNIP3, EPPK1,
MEGF8, KRAS, HSCB, NXPH2, DPP10, ANK1, ZNF230, ATP12A, ZFHX4, NBPF10, ADGRB3, EHD3, NCOR1, KAT6B, CCDC182, HNF4G, LAMB4, COL12A1, MYO18B, EPG5, CACNA1S, RET, EBF1, EMID1, MACF1,
ZNF407, EIF3H, GALNT15, KMT2C, COL6A6, PRDM9, RANBP9, DSP, ARID1A, PCDHA3, AHNAK2, AKAP9, ATF7IP, SOS2, RYR2, FGFR1, ANK2, BEST1, ABCA13, NALCN, TG, SOS1, SPTA1, ELL, CDYL2,
HYDIN, MAP3K19, GRIN2A, RYR1, PRKAA2, MYH8, PLXNC1, ADAM12, LYST, ASB13, ATRX, RYR3, ESR1, CACNA1D, PKHD1L1, ZMIZ1, VPS13B, FTO, PTEN, CACNA1B, KMT2D, DSG4, FLT1, ASPM, SCN9A,
CCDC88C, PTHLH, DNAJC1, FHOD3, MDM4, MAPKBP1, ZNF208, OSBPL6, HTR1E, KCNU1, IL4R, ZNF569, RAD51B, FRAS1, SMARCB1, APC, CDCA7, TBC1D32, ZNF318, ADAMTS16, TERT, TENM3, ABCC9, GRM3, CDKN2A,
HMCN1, PRSS55, HSPG2, ROBO2, DDX3X, LMOD1, CYP19A1, BIRC6, RELN, CELSR1, RNF146, MED12, GALC, TDRD6, GPC5, PDGFRA, TAF1L, SLC4A7, CDH9, PDE4DIP, TNC, GLI1, PGPEP1, BSN, MUC17,
KIT, LRP1B, SMARCA4, TBC1D2B, ATR, LAMA1, RIMS2, ITPR3, PKDREJ, MET, PTCH1, ANKRD30A, PCLO, OTOF, SYNE1, BABAM1, MYO15A, ARHGEF5, FAT2, MYO3A, H3-3A, POTEC, OSR1, PDE4D, MYH2,
SPTB, ERBB2, CACNA1E, ACACB, IMPG1, CYP4B1, PLEC, IDH1, PEX14, GALNT5, GDI2, CNTNAP2, HRNR, ZNF365, CIC, TOX3, LRP1, WDFY3, MUC16, SNX32, FCGBP, NOTCH4, CHL1, CSMD1, TSHZ2,
LRP2, MDN1, PTPN4, RBM47, TMEM132D, AHNAK, GOLGB1, DLX2, PAX9, NUP210L, COL6A2, MYO1B, EPHA8, EP300, CREBBP, FBN2, SERPINA6, H3C2, KIF4B, ADAMTS20, ADCY9, COL7A1, THSD7B, ITGB3, BRAF,
BUB3, KDR, FKBP9, TEK, ADGRV1, FBN3, FER1L6, BCL11A, UST, HELZ2, FGFR2, CHD6, GPR32, PLXNA4, MTOR, TCHH, MUC2, SLC26A3, IDH2, NLRP4, CHEK2, SNX17, CARD11, MDC1, DNAH5,
NOTCH1, RP1, PDZD2, PROKR2, FLG, MYOCD, WNT4, MUC4, CETN3, BCAS3, DMBT1, TENM4, NWD2, SETD2, KLF4, PIK3R1, VWF, ELMO1, TLN1, ROPN1L, DIAPH3, PCNT, PKHD1, DNAH8, DIRC3,
FUBP1, CDON, CDC27, FAM47C, NOTCH3, CDH18, LZTR1, TLR6, UTRN

Set: Breast cancer
